Organism: Bos taurus
Source: Gene Ontology annotations
Aspect: molecular function
Evidence codes: IEA electronic annotation

Genes annotated directly (1):
- SLC33A1 (solute carrier family 33 member 1): enables, IEA

GO term: acetyl-CoA transmembrane transporter activity
Enables the transfer of acetyl-CoA from one side of a membrane to the other. Acetyl-CoA is a derivative of coenzyme A in which the sulfhydryl group is acetylated; it is a metabolite derived from several pathways (e.g. glycolysis, fatty acid oxidation, amino-acid catabolism) and is further metabolized by the tricarboxylic acid cycle. It is a key intermediate in lipid and terpenoid biosynthesis.
Identifier: GO:0008521
Parent terms: is a organophosphate ester transmembrane transporter activity; is a nucleobase-containing compound transmembrane transporter activity; is a sulfur compound transmembrane transporter activity
